Pilomatrixoma ORPHA:91414
Homo sapiens, Enrichr library Orphanet Augmented 2021

Set type: genes associated with a disease
Resource: http://www.orphadata.org/

Genes (101):
ACACA, ACSL3, ADAM9, ADCY6, ADGRA3, ADGRL2, AFDN, AMOTL2, ANKRD50, APP, CAMSAP2, CAND1, CANX, CAPRIN1, CD276, CLDN12, CLTC, CMTM4, CNOT12, CTNNA1, CTNNB1, CTNND1, CTTNBP2NL, DAB2IP, DAG1,
DLG5, DOCK1, DYNC1H1, ENAH, EPHA2, ERRFI1, FAT1, FLNB, FNBP1L, FZD7, GNG12, GPR161, GPX8, HDLBP, HSP90B1, IGSF3, IPO7, ITGAV, JAG1, KCTD3, KIF5B, KIRREL1, KITLG, LAMB1, LAMB2,
LAMC1, LGR4, LRIG3, LRP6, LYPD6, MAP4K3, MID1, MORF4L2, MYO1B, NCKAP1, OCRL, PANK3, PIK3C2A, PLS3, PLXNB1, PRKCI, PTGFRN, PTPN21, PTPRG, RAB23, RAI14, RAPH1, RBFOX2, RHBDF1, RND3,
RYK, SCARB2, SEPTIN10, SH3BP4, SH3D19, SH3PXD2B, SMAD5, SMARCA1, SNX7, SOCS6, SPIN1, SPRED1, TANC1, TBC1D16, TEAD1, TEAD2, TJP1, TNFRSF21, TSPAN12, TWF1, UBTD2, UNC13B, WASL, YAP1, YES1,
ZNF112
